# cardioblast migration to the midline involved in heart rudiment formation

Organism: Danio rerio
Source: ZFIN single-gene phenotypes, by affected structure or process
Aspect: biological process

The orderly movement of a cardioblast toward the midline that contributes to the initial appearance of the heart rudiment.

Genes whose perturbation gives this phenotype (4):
- pbx4 (pre-B-cell leukemia transcription factor 4): (decreased occurrence) pbx4<b557/b557> (AB) ZDB-PUB-160116-5
- pdgfra (platelet-derived growth factor receptor, alpha polypeptide): (decreased occurrence) pdgfra<b1059/b1059> ZDB-PUB-170119-4; (decreased occurrence) pdgfra<b1059/+>; pdgfra<sk16/+> ZDB-PUB-170119-4; (process quality) pdgfra<sk16/sk16> ZDB-PUB-170119-4; 2 more
- s1pr2 (sphingosine-1-phosphate receptor 2): (decreased process quality) s1pr2<ko322/ko322>; ko07Tg ZDB-PUB-130904-3; (disrupted) s1pr2<ko322/ko322>; ko07Tg ZDB-PUB-130904-3; (disrupted) ko07Tg + MO1-s1pr2 ZDB-PUB-130904-3; 1 more
- spns2 (SPNS lysolipid transporter 2, sphingosine-1-phosphate): (disrupted) spns2<ko157/ko157> ZDB-PUB-130904-3; (decreased process quality) spns2<ko157/ko157> ZDB-PUB-130904-3; (decreased process quality) spns2<ko157/+>; ko07Tg ZDB-PUB-130904-3; 1 more

Identifier: GO:0003319
Parent terms: is a cell migration to the midline involved in heart development; part of heart rudiment formation
